# retrograde vesicle-mediated transport, Golgi to endoplasmic reticulum

Organism: Rattus norvegicus
Source: Gene Ontology annotations
Aspect: biological process
Evidence codes: IBA biological aspect of ancestor; IDA direct assay; IEA electronic annotation; IMP mutant phenotype; ISO sequence orthology; ISS sequence or structural similarity; TAS traceable author statement

The directed movement of substances from the Golgi back to the endoplasmic reticulum, mediated by vesicles bearing specific protein coats such as COPI or COG.

Genes annotated directly (15):
- Gbf1 (golgi brefeldin A resistant guanine nucleotide exchange factor 1): involved in, IBA; IEA; ISO
- Rer1 (retention in endoplasmic reticulum sorting receptor 1): involved in, IBA; ISO
- Rab6a (RAB6A, member RAS oncogene family): involved in, ISS; IBA; ISO
- Copb2 (coat protein complex I subunit beta 2): involved in, ISS; IBA; ISO
- Nbas (NBAS subunit of NRZ tethering complex): involved in, IEA; IBA; ISO
- Arfgap2 (ARF GTPase activating protein 2): involved in, IDA PMID:19015319; IEA; ISO
- Scfd1 (sec1 family domain containing 1): involved in, IMP PMID:19536132; IBA
- Kif1c (kinesin family member 1C): acts upstream of or within, ISO
- Tmem115 (transmembrane protein 115): involved in, IEA; IBA; ISO
- Copb1 (coat protein complex I subunit beta 1): involved in, TAS PMID:11030615
- Ergic2 (ERGIC and golgi 2): involved in, IBA; IEA; ISO
- Arfgap3 (ARF GTPase activating protein 3): involved in, IDA PMID:19015319; IEA; ISO
- Tmed10 (transmembrane p24 trafficking protein 10): involved in, ISS
- Copz2 (coat protein complex I subunit zeta 2): involved in, IEA
- Cemip (cell migration inducing hyaluronidase 1): involved in, IEA

Genes annotated directly: involved in, ISO (9):
Arf1, Arf3, Arf5, Bicd2, Cog3, Cog4, Cog7, Htt, Stx5

Genes annotated directly: involved in, ISS; ISO (5):
Kdelr1, Kdelr2, Pitpnb, Plpp3, Scyl1

Genes annotated directly: involved in, IEA; ISO (7):
Arf4, Copz1, Kdelr3, Lman2, Psmd14, Tmf1, Uvrag

Genes annotated directly: involved in, IBA (7):
Use1, Rab6b, Stx18, Atp9b, Ergic3, Copg1, Copg2

Genes annotated directly: involved in, IEA; IBA (5):
Cope, Sec22b, Arcn1, Rint1, Bnip1

Identifier: GO:0006890
Synonyms: cis-Golgi to rough endoplasmic reticulum transport; cis-Golgi to rough endoplasmic reticulum vesicle-mediated transport; cis-Golgi to rough ER transport; cis-Golgi to rough ER vesicle-mediated transport; retrograde (Golgi to ER) transport; retrograde transport, Golgi to endoplasmic reticulum
Parent terms: is a Golgi vesicle transport
